Gene set: GOMF_MUTLALPHA_COMPLEX_BINDING
Species: Homo sapiens
Database: MSigDB 2026.2.Hs, GO molecular function
Description: MutLalpha complex binding
Exact source: GO:0032405

Members (6):
- ATR (ATR checkpoint kinase)
- MSH2 (mutS homolog 2)
- MSH6 (mutS homolog 6)
- PCNA (proliferating cell nuclear antigen)
- TREX1 (three prime repair exonuclease 1)
- WRN (WRN RecQ like helicase)
